abnormal nucleus accumbens morphology
Mus musculus, Mouse Genome Informatics, Mammalian Phenotype annotations of single-gene genotypes

any structural anomaly of the group of neurons located at the head of the caudate nucleus and anterior to the putamen; these neurons normally are involved in sensations of pleasure and reactions to addictive substances

Identifier: MP:0004080
Synonyms: abnormal accumbens nucleus morphology; abnormal Nacc morphology
Parent terms: is a abnormal ventral striatum morphology; is a abnormal limbic system morphology

Genes whose perturbation gives this phenotype (3):
- Cd81 (CD81 antigen): Cd81<tm1Geha>/Cd81<tm1Geha> PMID:11376857
- Sox1 (SRY (sex determining region Y)-box 1): Sox1<tm1Vep>/Sox1<tm2Vep> PMID:15882093
- Clock (clock circadian regulator): Clock<m1Jt>/Clock<m1Jt> PMID:21123577
